masculinization of hermaphroditic germ-line
Caenorhabditis elegans, Gene Ontology annotations

The determination of male sex and sexual phenotype in the germ-line of the hermaphrodite. An example of this is found in Caenorhabditis elegans.

Identifier: GO:0042006
Parent terms: is a hermaphrodite germ-line sex determination
Aspect: biological process
Evidence codes: IGI genetic interaction; IMP mutant phenotype

Genes annotated directly (10):
- fem-1 (Sex-determining protein fem-1): involved in, IMP PMID:6541600
- laf-1 (ATP-dependent RNA helicase laf-1): involved in, IGI with vbh-1 PMID:19361491; IMP PMID:19361491
- ubxn-1 (UBX domain-containing protein 1): involved in, IGI with ubxn-3, ubxn-2 (has input tra-1) PMID:20977550
- ubxn-3 (UBX domain-containing protein 3): involved in, IGI with ubxn-2, ubxn-1 (has input tra-1) PMID:20977550
- fem-2 (Protein phosphatase fem-2): involved in, IMP PMID:8824590
- fem-3 (Sex-determination protein fem-3): involved in, IMP PMID:3384333
- gld-3 (Defective in germ line development protein 3): involved in, IMP PMID:12431376
- vbh-1 (RNA helicase): involved in, IGI with laf-1 PMID:19361491; IMP PMID:19361491
- fog-3 (Anti-proliferative protein domain-containing protein): involved in, IMP PMID:7713418
- ubxn-2 (SEP domain-containing protein;UBX domain-containing protein;UBX domain-containing protein 2): involved in, IGI with ubxn-3, ubxn-1 (has input tra-1) PMID:20977550
